Organism: Canis lupus familiaris
Source: Gene Ontology annotations
Aspect: cellular component
Evidence codes: IBA biological aspect of ancestor; IEA electronic annotation

Genes annotated directly (1):
- RAD17: part of, IEA; IBA

Genes annotated directly: part of, IEA (4):
- RFC2 (replication factor C subunit 2)
- RFC3 (replication factor C subunit 3)
- RFC4 (replication factor C subunit 4)
- RFC5 (replication factor C subunit 5)

GO term: Rad17 RFC-like complex
A pentameric protein complex related to replication factor C, which loads a trimeric complex of checkpoint proteins (known as the checkpoint clamp or 9-1-1 complex) onto DNA at damage sites; functions in DNA damage cell cycle checkpoints. In Schizosaccharomyces pombe the subunits are known as Rad17, Rfc2, Rfc3, Rfc4, and Rfc5, while in Saccharomyces cerevisiae the subunits are known as Rad24p, Rfc2p, Rfc3p, Rfc4p, and Rfc5p.
Identifier: GO:0031389
Synonyms: Rad17-RFC; Rad17-RLC; Rad24p RFC-like complex; RFC (Rad17)
Parent terms: is a protein-containing complex; part of chromosome
